# PANK2

Organism: Homo sapiens
Source: miEAA, miRTarBase mature

microRNAs (31):
- hsa-miR-10a-5p
- hsa-miR-1229-3p
- hsa-miR-124-3p
- hsa-miR-1285-5p
- hsa-miR-1304-3p
- hsa-miR-1910-3p
- hsa-miR-2114-3p
- hsa-miR-219b-3p
- hsa-miR-23b-3p
- hsa-miR-2467-3p
- hsa-miR-302f
- hsa-miR-3116
- hsa-miR-3202
- hsa-miR-3714
- hsa-miR-3910
- hsa-miR-4533
- hsa-miR-4722-5p
- hsa-miR-4768-3p
- hsa-miR-497-5p
- hsa-miR-506-3p
- hsa-miR-605-3p
- hsa-miR-615-3p
- hsa-miR-6511a-5p
- hsa-miR-6748-3p
- hsa-miR-6807-5p
- hsa-miR-6808-5p
- hsa-miR-6823-3p
- hsa-miR-6893-5p
- hsa-miR-877-3p
- hsa-miR-92a-3p
- hsa-miR-940
